# DNA-directed RNA polymerase I complex (GO:0005736)

Organism: Danio rerio
Source: FishEnrichr library GO Cellular Component 2018
Set type: genes annotated to a Gene Ontology cellular component

Genes (13):
polr2f polr2ea polr2l polr1h polr1d polr2eb polr1e polr1b polr1f polr1c polr2k polr1a polr2h
